Organism: Homo sapiens
Source: KEA3, Cheng.PPI library
Content: binding partners compiled by Cheng and colleagues

Interacting proteins (20):
- CDC37 (cell division cycle 37, HSP90 cochaperone)
- HSP90AA1 (heat shock protein 90 alpha family class A member 1)
- HSPA4 (heat shock protein family A (Hsp70) member 4)
- IRS4 (insulin receptor substrate 4)
- KIF11 (kinesin family member 11)
- MAP1B (microtubule associated protein 1B)
- MAP1LC3B (microtubule associated protein 1 light chain 3 beta)
- PARL (presenilin associated rhomboid like)
- PGAM5 (PGAM family member 5, mitochondrial serine/threonine protein phosphatase)
- PRKDC (protein kinase, DNA-activated, catalytic subunit)
- PRKN (parkin RBR E3 ubiquitin protein ligase)
- PSMC6 (proteasome 26S subunit, ATPase 6)
- PSMD2 (proteasome 26S subunit ubiquitin receptor, non-ATPase 2)
- PTEN (phosphatase and tensin homolog)
- RHOT1 (ras homolog family member T1)
- RPS27A (ribosomal protein S27a)
- TOMM20 (translocase of outer mitochondrial membrane 20)
- TRAP1 (TNF receptor associated protein 1)
- TUBA1A (tubulin alpha 1a)
- TUBB (tubulin beta class I)

Kinase: PINK1 (PTEN induced kinase 1)
